chromosome organization (GO:0051276)
Caenorhabditis elegans, WormEnrichr library GO Biological Process AutoRIF Predicted zscore

Set type: genes predicted for the term from their co-expression with genes already linked to it

Genes (200):
gld-3, nefr-1, lotr-1, F41G3.6, tim-1, tdpt-1, tcab-1, sumv-1, meg-4, alg-5, C50B6.3, sqv-5, ZK616.5, F23D12.2, orc-1, drsh-1, cec-10, C32D5.10, ztf-8, mip-1, W06B4.1, F52B5.2, H31G24.3, nmy-2, mre-11,
ifet-1, C13G5.2, hop-1, glp-1, W03C9.2, Y53F4B.9, citk-2, him-17, pole-1, nyn-2, sep-1, hpo-40, inx-22, smc-6, C50F2.2, wee-1.3, hira-1, exo-3, fcd-2, athp-2, efl-1, wago-1, athp-1, T13F2.6, T24D1.2,
pig-1, ythc-2, har-2, tbp-1, dsb-2, klc-1, dscc-1, ints-2, gsox-1, Y24F12A.1, hmg-20, dgtr-1, W05F2.6, gon-14, C27D9.1, lex-1, C50E3.5, F26A1.1, fsn-1, gldr-2, npp-10, egg-5, puf-5, dnsn-1, rtel-1,
unc-71, nos-1, klp-19, ctf-4, ani-1, wdr-5.3, mut-7, sgo-1, zen-4, brf-1, daf-18, mbtr-1, R07B7.2, cdc-25.1, D1044.6, mes-4, pold-1, deps-1, rad-54.L, usip-1, msh-6, xnd-1, set-14, K09E3.7, ztf-1,
C28A5.1, smc-4, gei-14, scc-1, F40F8.11, mcm-10, mex-5, ccep-97, hcp-1, smc-5, nemp-1, puf-6, C16C8.12, klp-18, mig-5, oops-1, R09A8.2, Y43E12A.3, smgl-2, hrde-1, herd-1, fbxa-206, unc-59, nasp-2, let-99,
spn-4, egc-2, C49F5.6, bath-2, trcs-2, K12D12.5, ima-1, C08F8.3, gyg-2, nse-1, npp-15, T22D1.5, zipt-7.1, rcor-1, cyk-4, rmh-1, pid-5, ints-7, sun-1, Y14H12B.2, usp-46, snpc-1.2, R119.1, memi-2, rif-1.1,
egg-4, zyg-9, F46B6.5, icp-1, picc-1, hsr-9, ulp-1, gon-4, set-24, hcp-4, spd-2, memi-3, F26G1.1, plk-1, orc-4, isw-1, bath-30, F48A11.4, pgap-1, rnp-8, M01F1.8, lin-54, mex-6, egg-3, ari-1.4,
duo-3, sin-3, memi-1, T07C4.3, rga-3, cpb-3, mip-2, dna-2, Y119C1A.1, eri-1, H04D03.2, him-1, gla-3, samp-1, chk-1, meg-2, xpf-1, syp-5, zif-1, duo-1, fem-3, snpc-4, hrpk-2, pash-1, rad-51
